Phenotype: abnormal pterygoid process morphology
Species: Mus musculus
Database: Mouse Genome Informatics, Mammalian Phenotype annotations of single-gene genotypes
Description: any structural anomaly of the process projecting downward from either side of the sphenoid bone, in vertebrates divided into two plates, an inner and an outer (sometimes called the lateral and medial); the posterior nares pass through the space, called the pterygoid fossa, between the processes
Identifier: MP:0004452
Parent terms: is a abnormal sphenoid bone morphology
Child terms with annotated genes: abnormal pterygoid bone morphology (12); absent pterygoid process (1)

Genes whose perturbation gives this phenotype (13):
- Bnc2 (basonuclin zinc finger protein 2): Bnc2<Gt(pU21)18Imeg>/Bnc2<Gt(pU21)18Imeg> PMID:19706529
- Dlx5 (distal-less homeobox 5): Dlx5/Dlx6<tm1Levi>/Dlx5/Dlx6<tm1Levi> PMID:12434331
- Dlx6 (distal-less homeobox 6): Dlx5/Dlx6<tm1Levi>/Dlx5/Dlx6<tm1Levi> PMID:12434331
- Ednra (endothelin receptor type A): Ednra<tm1Hku>/Ednra<tm1Hku> PMID:18199583
- Eya1 (EYA transcriptional coactivator and phosphatase 1): Eya1<tm1Rilm>/Eya1<tm1Rilm> PMID:10471511
- Far (first arch): Far/Far PMID:7440954
- Fign (fidgetin): Fign<fi>/Fign<fi>
- Foxc2 (forkhead box C2): Foxc2<tm1Miu>/Foxc2<tm1Miu> PMID:9409679
- Gsc (goosecoid homeobox): Gsc<tm1Bhr>/Gsc<tm1Bhr> PMID:7555726
- Mn1 (Mn1 proto-oncogene, transcriptional regulator): Mn1<tm1Ecz>/Mn1<tm1Ecz> PMID:15870292
- Pax9 (paired box 9): Pax9<tm1Rbal>/Pax9<tm1Rbal> PMID:9732271
- Sim2 (single-minded family bHLH transcription factor 2): Sim2<tm1Shmb>/Sim2<tm1Shmb> PMID:12203729
- Sox11 (SRY (sex determining region Y)-box 11): Sox11<tm1Weg>/Sox11<tm1Weg> PMID:15254231

Further genes annotated to more specific terms (9):
- Zeb1 (zinc finger E-box binding homeobox 1)
- Prrx1 (paired related homeobox 1)
- Fgfr1 (fibroblast growth factor receptor 1)
- Dlx2 (distal-less homeobox 2)
- Foxi3 (forkhead box I3)
- Bmp7 (bone morphogenetic protein 7)
- Otx2 (orthodenticle homeobox 2)
- Tgfb2 (transforming growth factor, beta 2)
- Foxf2 (forkhead box F2)
